Organism: Drosophila melanogaster
Source: Gene Ontology annotations
Aspect: molecular function
Evidence codes: IDA direct assay

Shown not to apply (3):
- Efr (ER GDP-fucose transporter): enables, IDA PMID:19948734
- nac (neuronally altered carbohydrate): enables, IDA PMID:16344471
- Ugalt (UDP-galactose transporter): enables, IDA PMID:11784306; IDA PMID:12460768

GO term: CMP-N-acetylneuraminate transmembrane transporter activity
Enables the transfer of a CMP-N-acetylneuraminate from one side of a membrane to the other.
Identifier: GO:0005456
Parent terms: is a pyrimidine nucleotide-sugar transmembrane transporter activity
